Organism: Homo sapiens
Source: miEAA, GO Annotations mature

microRNAs (1):
hsa-miR-210-3p

microRNA set: tube formation (GO:0035148)
